microRNA set: cellular response to follicle-stimulating hormone stimulus (GO:0071372)
Species: Homo sapiens
Database: miEAA, GO Annotations indirect mature

microRNAs (45):
hsa-miR-6761-3p hsa-miR-623 hsa-miR-34a-5p hsa-miR-204-5p hsa-miR-9-5p hsa-miR-200c-3p hsa-miR-5196-3p hsa-miR-10b-5p hsa-miR-139-5p hsa-miR-519d-5p hsa-miR-519e-5p hsa-miR-23b-3p hsa-miR-326 hsa-miR-5695 hsa-miR-410-3p hsa-miR-30c-5p hsa-miR-144-3p hsa-miR-363-3p hsa-miR-218-5p hsa-miR-30a-5p hsa-miR-627-3p hsa-miR-34b-3p hsa-miR-30a-3p hsa-miR-146a-5p hsa-miR-27b-3p
hsa-miR-5088-3p hsa-miR-4755-5p hsa-miR-1277-3p hsa-miR-30e-5p hsa-miR-515-5p hsa-miR-296-5p hsa-miR-30b-5p hsa-miR-449a hsa-miR-181a-5p hsa-miR-335-3p hsa-miR-5006-3p hsa-miR-34c-5p hsa-miR-935 hsa-miR-30d-5p hsa-miR-211-5p hsa-miR-4793-5p hsa-miR-200b-3p hsa-miR-24-3p hsa-miR-101-3p hsa-miR-129-5p
